Disease: Liver and Intrahepatic Biliary Tract Carcinoma
Species: Homo sapiens
Database: DisGeNET, all sources
UMLS: C0279000
Class: Neoplastic Process

Score 0.1 to 0.3 (22):
HRAS AFP AKT1 ALB CD44 CTNNB1 GPC3 HIF1A EPCAM PIK3CA PIK3CB PIK3CD PIK3CG PTEN STAT3 TP53 VEGFA TNFSF10 PROM1 DLC1 YAP1 MIR122

Score below 0.1, mostly text-mined (1373):
BCL2 MYC ABCB1 MAPK1 PTGS2 THY1 TNF MIR21 CCND1 CDKN2A EGFR EPHB2 NFE2L2 SIRT1 CASP3 GABPA GRN IL6 MT-CO2 PKM ADAM17 TGFB1 DYNLL1 DLEC1 IL24
MIR221 MIR34A DNLZ ARHGAP1 E2F1 HNF4A ICAM1 MET PPARG SLC5A5 HMGA2 GNMT MTDH MALAT1 HOTAIR MTCO2P12 ANPEP BMI1 FOXM1 PPARA TFDP1 TGFA SPHK1 KLRK1 TRIB2
NANOG MIR155 KLRC4-KLRK1 AHR ALDH2 EZH2 GPT HDAC2 HFE HK2 HSPA5 IFI27 IFNA1 IFNA13 IL2 CXCL8 JUN MAT2A MDM2 PRKAA1 PRKAA2 PRKAB1 MAPK3 MAPK8 PSMD10
ROS1 TAFAZZIN TERT AXIN2 SQSTM1 PNPLA3 COL18A1 GASAL1 MIR146A MIR15A MIR200A MIR27A MIR375 COMMD3-BMI1 H3P10 JAG1 ALCAM AKR1B1 ANXA2 ARR3 CASR CAV1 CCK CDK2 CXADR
CYP2E1 AKR1C2 EGF FGR FOXO1 MTOR HGF HMGB1 FOXA1 HSPB1 HSPB2 DNAJB1 HSPG2 IGF1 IGF1R LCN2 MCL1 MEF2D MMP2 MTHFR NOTCH1 PAEP PCNA PDCD1 PHB1
PLK1 POU5F1 PRKAR1A MAP2K7 PSMD9 PTPN11 SATB1 SOX2 SPG7 SPP1 STK11 TLR4 TWIST1 XRCC1 OGT BECN1 HDAC3 NR1I2 HSPB3 NR1I3 TRIM13 NCOA2 ZNRD2 DCTN6 PPARGC1A
DKK1 USP22 CADM1 SETD2 CD274 TMED7 GOLM1 SIRT7 MEG3 NDRG2 FSD1 FSD1L STARD13 MIR7-3HG TICAM2 MIR145 MIR148A MIR203A MIR22 MIR424 MIR449A POU5F1P3 POU5F1P4 UCA1 CXADRP1
TMED7-TICAM2 LOC110806263 H3P23 ACHE PARP1 GRK2 ANXA7 XIAP FAS ASL ASPH ATP7B BAX BRAF BSG CALD1 CASP8 RUNX3 CCNE1 CD34 CDKN3 CEBPA CKS1B CREB1 CCN2
DCN NQO1 DNMT1 DNMT3A EGR1 CTTN EPAS1 FAH PTK2B FASN FBP1 FHIT FOXO3 FLT4 FN1 FOS GAPDH GATA4 GCK GGT1 GH1 GJA1 GTF2H1 HDAC1 HMGA1
HNRNPA1 HSD17B4 HSPA9 IDH1 IFNG IGF2 CXCR2 IL10 IL17A ILF2 JAK1 JAK2 JUNB KDR KISS1 KLRC1 LGALS3BP MARCKS MXD1 SMAD2 SMAD3 SMAD7 MAT1A KITLG CXCL9
MKI67 MMP9 MST1 MUC1 MYCN NOTCH3 PIN1 PLAU PLXNB1 POMC PTGER3 PTK2 RAF1 PLAAT4 RDX RELA CLIP1 SERPINB3 SCD SFPQ SRSF1 SHMT2 SKP2 SLC5A2 SOAT1
SOD2 SRC AURKA TBX3 ZEB1 TLR1 TM4SF4 HSP90B1 TTK UGT2B7 CLIP2 XPO1 ZFP36 CXCR4 AIMP2 IFT88 SLC7A5 NR0B2 RASAL1 AKR1C3 IRS2 RIPK1 TNFRSF10B TNFRSF10A KAT2B
FUBP1 MBD2 SPAG9 UNC119 RGN HGS NHERF1 ABCG2 GDF15 APOBEC3B PCLAF ZEB2 MFN2 NR1H4 SRA1 DNM1L NR1H3 MSLN SPRY2 CPQ CARM1 NPC2 POSTN KHDRBS1 CELF1
HPSE PRDX3 WWP2 ZHX2 RPIA KDM1A TBC1D9 CBX5 PES1 SUZ12 NUP62 TIAM2 NUPR1 LATS2 ATAD2 STOML2 FOXP3 MLXIPL DCTN4 CPA4 NUSAP1 YTHDF2 SIRT6 XAF1 LAPTM4B
YOD1 METTL3 AKR1B10 CIAPIN1 SMURF1 SALL4 SAV1 GAS5 VSIR SPRTN SPZ1 CDCA5 SLCO6A1 APOBEC3A FOXK1 IFNL3 NEAT1 GSTK1 MIRLET7B MIR137 MIR152 MIR15B MIR182 MIR199A1 MIR199A2
MIR214 MIR222 MIR25 MIR302A MIR30A MIR338 MIR372 MIR378A GGTLC5P MIR544A HNRNPA1P10 MIR590 GGTLC3 GGT2P HULC CCR2 GGTLC4P MIR675 MIR300 MIR216B MIR885 MICA APOBEC3A_B LNCNEF PERCC1
SERPINA3 ACACA ACADL ACOX1 ACTB ACTG1 ACTG2 ACVRL1 ACYP2 ADAM10 ADAR ADORA2B ALPP BIN1 ANGPT2 ANXA1 ANXA3 ANXA5 ANXA6 APC APEX1 BIRC3 APOE AQP5 AQP9
AR AREG ARF6 RHOA ARNT STS ARSF SERPINC1 ATF3 ATF4 ATHS ALDH7A1 BAG1 BCAT1 BCHE BCL2A1 BGLAP CEACAM1 BMP2 BMP4 BMPR1A BMPR2 FOXL2 BTF3P11 VPS51
GAS8-AS1 LDLRAD4 DDR1 CALML3 CAMK4 CAPN6 CASP4 CASP9 CCNA2 CCNB1 CD5L CD14 CD19 CD80 CD151 CDKN1A CDKN1B CEACAM5 CEBPB CEBPD CEACAM3 CEACAM7 CHD4 AKR1C4 CHEK1
CHI3L1 CHUK CIRBP CLU CLIC1 COMT CLDN3 CLDN7 CPS1 CPT1A ATF2 CRH CRK CRMP1 MAPK14 CSE1L VCAN CTAG1B CTBS CTNND1 CTSB CYP2C9 CYP2D6 CYP17A1 CYP19A1
DGKQ DAPK1 AKR1C1 DDX3X DHX9 DECR1 DEFB1 CFD DIO3 DLD DPP4 DPYD DPYS DVL1 E2F2 ECHS1 EDNRA EDNRB EIF2S1 EIF2S3 EIF4E ELANE ELK1 ELK3 ENG
ENO1 ENSA EPHA3 EPHB6 EPS8 ERBB2 ERCC2 ERG ESR1 ESR2 ESRRA ESRRG FABP4 ACSL1 FER FGA FGFR4 FHL1 FHL2 FHL3 FOXC1 FOLR1 FOLR2 FOSB G6PD
GATA1 GATA3 GDF2 GEM GLI1 GLI3 GP1BA XCR1 CXCR3 GPER1 GRM5 GSR GSTA3 GSTM1 GSTP1 GSTT1 HCFC1 CFH HGFAC HIC1 HK1 HLA-A HLA-DRB1 HLA-DRB4 HLF
HMBS HMGB3 HMGCR HMGCS2 NR4A1 FOXA2 HNRNPA2B1 HNRNPC HNRNPU HOXA7 HOXA10 HOXA13 HPD HPR AGFG1 HSF1 HSPA1B HSPA4 HTC2 ID1 IDH2 IDUA IFNB1 IGF2R IGFBP1
IGFBP3 IL2RA IL6ST CXCR1 ILK IRS1 ITGA2 ITGA7 JUND CD82 KIR3DL1 KIT KPNA2 KRAS KRT6A KRT10 KRT19 STMN1 LEP LEPR LGALS1 LGALS9 LMNB1 LOX SMAD1
MAFG MAGEA1 MAN2A1 MBL2 MEN1 MGMT MLH1 MAP3K10 MMP14 MNT MPL MPO MPP1 MPST MRC1 ABCC1 MSH2 MSI1 MT1H MTR MTRR MUC4 GADD45B MYLK NASP
NBN NCK1 NEDD4 SEPTIN2 NEDD9 NEK2 NF2 NFKB1 NFKBIA GNE NME1 NONO NPM1 NRAS OAT ODC1 TNFRSF11B OPRM1 ORM1 OSM P4HB PEBP1 PRDX1 REG3A PRKN
PBX3 PCK1 PCK2 PDCD2 PDE6D PDGFRA PDGFRB PDK1 SERPINF1 ATP8B1 PFKM PGK1 PGM5 ABCB4 PHKB SERPINA1 PIM1 PLEC PRRX1 POLE POLR2E POU2F1 PPOX PPP2R3A PRKCI
MAPK6 MAP2K1 MAP2K3 PRL PSG2 PSMD4 PSMD12 PTBP1 PTMA PTMAP4 PTPRO NECTIN2 RAC1 RALA RAN RAP1A RARA RARB RASA1 RASA2 RECQL RFC1 RHEB RHO RIT1
RNASE3 ROBO1 RPA1 RPE RPS27 RRBP1 S100A6 S100B SAFB ACSM3 SARS1 SCT SCTR CCL20 CXCL11 XCL1 CXCL12 SELP SELENOP SHBG SHH SLC2A1 SLC2A4 SLC3A2 SLC10A1
SLC19A1 SLC22A1 SLPI SMARCA1 SMARCA4 SMPD1 SUMO3 SUMO2 SNAI1 SNCG FSCN1 SORD SOX4 SOX10 SP1 SPINK1 SRD5A2 TRIM21 STAT5A STAT5B SULT1A3 SYT1 TARBP1 TBL1X HNF1A
HNF1B TCF7L2 PPP1R11 PRDX2 TMBIM6 TERF2 TFCP2 NR2F2 TGFB2 TGFBR1 TIMP1 TIMP3 TJP1 TLN1 TMSB4X TNFRSF1A TOP1 TPM3 TPO TPT1 TRAF2 TRAF3 TRO TSG101 TSPY1
TTR TXNRD1 SUMO1 UCN UGP2 UQCRB UTRN VCAM1 VDAC1 VDR VRK1 WEE1 WT1 XRCC3 XRCC4 XRCC5 ZFX ZIC2 ZBTB16 ZNF148 ZMYM2 ZNF224 PAX8 MANF NCOA3
TAM CHAF1B AKAP17A ARID1A TRRAP FZD6 H3C1 H3C4 H3C3 H3C6 H3C11 H3C8 H3C12 H3C10 H3C2 MAD1L1 PLA2G6 SLC25A11 SPOP TAGLN2 GNPAT DYRK2 CUL4A KLF11 RAE1
RGS5 MAP4K3 PPFIA1 PIK3R3 PARG IKBKG LGR5 DENR KMO AKR7A2 RUVBL1 NCOA1 NUMB PEA15 MARCO ABCC3 TRADD TNFRSF25 RNGTT TNFSF13 TNFRSF6B FADD DLK1 TRIM24 IQGAP1
GMPS SOCS2 CFLAR CCN6 IER3 EIF2B5 EIF2S2 AP1M1 BTRC H3C7 P4HA2 SOCS3 TM4SF5 PKD2L1 PRC1 CLDN1 DIRAS3 LDB2 LATS1 SLC16A3 CCNE2 EXO1 PCSK7 XPR1 NOLC1
PTTG1 MAPKAPK2 PIWIL1 TRIP10 PPIG KL ADIPOQ RECQL4 GRAP2 NTN1 NCR1 GGPS1 FHL5 PCYT1B TBPL1 CHD1L WTAP AKAP12 NUP155 ISG15 SOCS5 KDM4A DCAF1 HDAC9 HDAC4
MAML1 NUAK1 FGF19 RBX1 HNRNPDL AKT3 NR2E3 HDAC6 TROAP CHAF1A GJC1 ABCB6 ACTR3 LRPPRC TRAP1 BCAP31 PSMD14 GDF11 CD96 SF3B4 RAMP3 LILRB2 RTN3 CITED2 NDRG1
PEMT KAT5 LAMTOR5 SIVA1 AHSA1 SLCO1B1 TRIM3 TXNIP IGF2BP1 CAMKK2 CXCR6 CTCF PLK4 MAP3K2 PLK2 IQGAP2 CCL27 LYVE1 GADD45G EHMT2 SPIN1 APOBEC2 ATF7 UBE2C CD160
ZWINT HHLA2 PTP4A3 RASSF1 ANXA10 POLG2 PADI2 SLCO2B1 ACOT7 CBX3 OIP5 CRIPTOP6 MORC2 ATF6 SCAP TPX2 SEPTIN6 LARP4B SULF1 SASH1 SYNE1 SIRT5 SIRT4 NCS1 KCNH4
GRIP1 BRD4 SRRM2 RBFOX2 SMUG1 KLHDC2 DAPK2 SNHG1 TRIM29 SLC7A11 SH3BP4 RAD54B PRDX5 FBXL2 LETMD1 RNF19A CLIC4 WWTR1 SAMHD1 KRT23 ATRNL1 POLDIP2 PRPF31 ZBTB20 B3GAT3
VPS33B SLC17A5 LAT SND1 B9D1 DKK4 DKK3 DKK2 PDCD4 PDLIM3 RBMS3 HPGDS RABGEF1 MAT2B IGHVIV-44-1 TMEM176B TMOD3 SNX10 OSGIN1 NOX4 IL22 GEMIN4 DERL2 NDUFA13 CRYL1
ANGPTL4 CHCHD2 LEF1 VRK3 IER5 PLAC8 TNFRSF12A TRPV2 MAGEC2 UFC1 DTL ANAPC11 GDE1 MED15 METTL13 ZFR NLK WWOX TM6SF2 MBD3 FXYD5 PPIL3 TREM1 TERF2IP RIN2
MIEF1 ING3 UGT1A1 SYTL2 TEX10 YTHDF1 SARS2 PINX1 MARCHF1 ANO1 MSTO1 MAP1S NAT10 YY1AP1 VPS53 DRAM1 TMEM176A RBM38 PLXNA3 DEPDC1 NLRP2 BTBD7 OGDHL CAND1 PBK
ZNF395 ACSS2 SULF2 RNF17 CCL28 SPHK2 FSTL5 TCIM PNO1 PSMG2 CHPT1 SLC12A9 ACKR3 TIGAR RAB22A BIRC6 MAVS XPO5 HACE1 JCAD USP28 CIP2A SFMBT2 GPR107 GATAD1
RPRD1B APOBEC3G ALX4 GOLPH3 XPO4 ARHGAP9 MTMR14 CSMD1 CLEC7A GORASP1 FNDC3B ETNPPL PCDH20 MRPS5 MRPL38 PINK1 RTN4R MARCKSL1 WNK1 CENPM AHNAK ELOVL6 MMEL1 EPS8L3 MUL1
CERS4 HMBOX1 GALNT14 TIPE2 LIN28A HAND2-AS1 VASH2 CPSF7 HDAC11 DHDDS PDZD7 WLS SVEP1 CEBPA-DT ASRGL1 PREX2 TET1 CPEB4 SRCIN1 MOB2 MAGED4B TXNDC5 MAP1LC3B NUAK2 SLCO5A1
SHARPIN KIF18A TCF7L1 CDCA3 TLN2 SESN2 MARVELD1 ZNF484 LOXL4 SETD3 RPAIN ACRBP MAK16 AFAP1L2 KISS1R RNASE7 USP30 RIOX2 HAVCR2 MASTL UBASH3B NKD1 WNT3A KCNK17 SLC25A21
IL33 DEPDC7 TP53INP1 CMTM7 NLRP3 CYGB VASN ZNF689 TOP1MT MRGPRF THEM4 GTSF1 MSI2 OSCP1 KLF17 DIS3L2 KCNH8 CKS1BP7 FUNDC1 BRI3BP PRICKLE1 E2F7 GSC SPC24 RNF187
LRATD1 TMEM74 CBLL2 DEUP1 DACT2 ARID2 TIGD1 ALG1L1P MPEG1 LTO1 OTUD1 ZEB1-AS1 HOXA11-AS CTAG1A TMEM9 SERPINA11 TIPRL SLC13A5 DLX6-AS1 SACK1H SCARA5 MT1DP ABCB5 RSPO2 ACTBL2
H3P44 PCNAP1 IRF2BP2 NDUFS7 NCR3LG1 TMEM82 LIN28B ZCCHC13 ST20 HAGLR MIRLET7C MIR107 MIR10A MIR10B MIR125A MIR126 MIR149 MIR150 MIR183 MIR185 MIR186 MIR196A1 MIR196A2 MIR199B MIR204
MIR205 MIR210 MIR181A1 MIR217 MIR219A1 MIR224 MIR23B MIR24-2 MIR26B MIR27B MIR29A MIR29C MIR30D MIR31 MIR32 MIR320A MIR33A MIR34B MIR93 MIR99A POTEKP MIR330 MIR340 MIR342 MIR346
MIR370 MIR373 CISD2 MIR382 DUXAP9 MIR429 MIR448 MIR363 MIR20B MIR433 MIR451A MIR409 MIR410 MIR490 MIR493 MIR193B MIR498 MIR525 MIR499A MIR500A MIR506 MIR483 MIR486-1 POTEM SNHG6
PURPL CRNDE MIR421 MIR589 MIR608 MIR613 MIR637 MIR639 MIR92B MAFIP TSPY3 MAGED4 MIR454 MIR766 CDKN2B-AS1 MIR665 MIR374B MIR920 MIR935 MIR543 MIR760 ACTA2-AS1 CD24 TSPY10 MIR1247
MIR1258 MIR1228 HOTTIP BAALC-AS1 MIR3664 LUCAT1 THORLNC LINC00665 SNHG16 MINCR GMDS-DT HEIH LINC00554 ZNF385D-AS2 LINC00210 ROR1-AS1 TP53COR1 WSPAR CCEPR LOC108004545 CNE-2 MAPK6-DT LNCARSR
